Term: thyroid gland carcinoma
Species: Homo sapiens
Database: DISEASES (Jensen lab), knowledge channel; confidence from 1 to 5
Description: A thyroid gland cancer that has material basis in epithelial cells.
Identifier: DOID:3963
Synonyms: thyroid carcinoma; thyroid carcinomas; thyroid head and neck cancer
Parent terms: is a thyroid cancer; is a carcinoma
Child terms with annotated genes: medullary thyroid carcinoma (6)

Genes annotated directly: confidence 4, AmyCo (6):
CHGB APOE APOA4 CALCA CALCB APCS
